Organism: Xenopus laevis
Source: Alliance of Genome Resources disease annotations
Evidence codes: IEA electronic annotation

Associated genes (5):
- ahr.S (aryl hydrocarbon receptor S homeolog): implicated via orthology, IEA based on AHR (Hsa)
- pax6.L (paired box 6 L homeolog): implicated via orthology, IEA based on PAX6 (Hsa)
- pax6.S (paired box 6 S homeolog): implicated via orthology, IEA based on PAX6 (Hsa)
- myo7a.L (myosin 7a L homeolog): implicated via orthology, IEA based on MYO7A (Hsa)
- ahr.L (aryl hydrocarbon receptor L homeolog): implicated via orthology, IEA based on AHR (Hsa)

Further genes annotated to more specific terms (9):
- gpr143.S (G protein-coupled receptor 143 S homeolog)
- gpr143.L (G protein-coupled receptor 143 L homeolog)
- robo1.L (roundabout guidance receptor 1 L homeolog)
- fgf14.S (fibroblast growth factor 14 S homeolog)
- robo1.S (roundabout guidance receptor 1 S homeolog)
- frmd7.L (FERM domain containing 7 L homeolog)
- frmd7.S (FERM domain containing 7 S homeolog)
- slc38a8.L (solute carrier family 38 member 8 L homeolog)
- fgf14.L (fibroblast growth factor 14 L homeolog)

Disease: congenital nystagmus
A pathologic nystagmus, present at birth, characterized by involuntary, rhythmic eye movements; oscillations are usually horizontal in direction.
Identifier: DOID:9649
Synonyms: infantile nystagmus
Parent terms: is a physical disorder; is a Infant, Newborn, Diseases; is a pathologic nystagmus
Child terms with annotated genes: spinocerebellar ataxia 27A (2); congenital nystagmus 1 (2); congenital nystagmus 6 (2); autosomal recessive congenital nystagmus (2); Foveal Hypoplasia (3)
